mesenchyme of glans of male genital tubercle
Mus musculus, Alliance of Genome Resources curated wild-type expression

Identifier: EMAPA:29254
Parent terms: is a genital tubercle mesenchyme of male; part of glans of male genital tubercle
Aspect: anatomical structure

Genes expressed here (21):
- Six6 (sine oculis-related homeobox 6): (TS23, RNA in situ)
- Tcf7 (transcription factor 7, T cell specific): (TS23, RNA in situ)
- Nfib (nuclear factor I/B): (TS23, RNA in situ)
- Lcor (ligand dependent nuclear receptor corepressor): (TS23, RNA in situ)
- Usf1 (upstream transcription factor 1): (TS23, RNA in situ)
- Isl1 (ISL1 transcription factor, LIM/homeodomain): (TS23, RNA in situ)
- Pitx2 (paired-like homeodomain transcription factor 2): (TS23, RNA in situ)
- Gata3 (GATA binding protein 3): (TS23, RNA in situ)
- Atp1b1 (ATPase, Na+/K+ transporting, beta 1 polypeptide): (TS23, RNA in situ)
- Plekhh1 (pleckstrin homology, MyTH4 and FERM domain containing H1): (TS23, RNA in situ)
- Upk3bl (uroplakin 3B-like): (TS23, RNA in situ)
- Myl9 (myosin, light polypeptide 9, regulatory): (TS23, RNA in situ)
- Ankrd22 (ankyrin repeat domain 22): (TS23, RNA in situ)
- Muc15 (mucin 15): (TS23, RNA in situ)
- Tspan12 (tetraspanin 12): (TS23, RNA in situ)
- Ndrg2 (N-myc downstream regulated gene 2): (TS23, RNA in situ)
- Cdh17 (cadherin 17): (TS23, RNA in situ)
- Hoxb13 (homeobox B13): (TS23, RNA in situ)
- Lhx4 (LIM homeobox protein 4): (TS23, RNA in situ)
- Nr3c1 (nuclear receptor subfamily 3, group C, member 1): (TS23, RNA in situ)
- Ar (androgen receptor): (TS24, immunohistochemistry) PMID:15843416
